# farnesol catabolic process

Organism: Macaca mulatta
Source: Gene Ontology annotations
Aspect: biological process
Evidence codes: IEA electronic annotation; ISS sequence or structural similarity

The chemical reactions and pathways resulting in the breakdown of the sesquiterpenoid alcohol farnesol, 3,7,11-trimethyl-2,6,10,dodecatrien-1-ol.

Genes annotated directly (3):
- LOC711440 (aldo-keto reductase family 1 member C3): involved in, IEA
- LOC106996453 (aldo-keto reductase family 1 member B10): involved in, IEA
- AKR1C1 (aldo-keto reductase family 1, member C1 (dihydrodiol dehydrogenase 1; 20-alpha (3-alpha)-hydroxysteroid dehydrogenase)): involved in, ISS

Identifier: GO:0016488
Synonyms: farnesol breakdown; farnesol catabolism; farnesol degradation
Parent terms: is a polyprenol catabolic process; is a sesquiterpenoid catabolic process; is a farnesol metabolic process; is a primary alcohol catabolic process
